microRNA set: NONHSAG040319
Species: Homo sapiens
Database: miEAA, NPInter precursor

microRNAs (2):
- hsa-mir-194-2
- hsa-mir-451a
